Gene-disease associations from all sources, text mining included, DisGeNET
Organism: Homo sapiens

Fryns syndrome: PIGN, HTC2, IGHV1-12
Fryns-Aftimos Syndrome: ACTG1, ACTB, POTEF
Fucosidase Deficiency Disease: FUCA1, DCX, FUCA2
Fucosidosis Type I: FUCA1
Fucosidosis Type II: FUCA1
Fuhrmann syndrome: WNT7A
Full supernumerary rib: FGD1, VSX2
Fullness of paranasal tissue: GJB2, SOX11
Fulminant Wilson's disease: CP, GPT, BSCL2
Fulminant hepatitis B: IFNG, IL10
Fumarase deficiency: FH, ACO2, GPT, CHPT1, DHDDS
Fumaric aciduria: FH, CD59
Functional Laterality: PCSK6
Functional abdominal pain: FAP, BSND, ARL2BP, REM1
Functional abdominal pain syndrome: FAP
Functional abnormality of the bladder: CAPN1, STAT1, ZFYVE26
Functional asplenia: RN7SL263P
Functional diarrhea: AGA, XPR1, FGF19, ACAD8
Functional diarrhoea (due to spastic colon): ABCC2
Functional disorder of intestine: GCG, GLP1R, EHMT1, ZGLP1
Functional hyposplenism: FADD
Functional mitral regurgitation: DCN, WDR20
Functional neurological symptom disorder: CRP
Functional proteinuria: CD80, SYNPO, UGT1A9
Functional tricuspid regurgitation: TLX1NB
Functioning Endocrine Neoplasm: CSF3, PTH, SST
Functioning Pancreatic Neuroendocrine Tumor: MEG3
Functionless pituitary neoplasm: PREB
Fundus atrophy: GUCY2D, RPE65, PCARE
Fungal eye infections: TLR2, TLR4
Fungal infection of brain: CARD9
Fungal infection of lung: IL22, IL33
Fungal peritonitis: ALB
Fungal pneumonia: CBLB, IFNG, IL17A, MBL2, MBL3P
Fungus ball: IL1B, S100A7, S100A8, TNF
Fusariosis: ALB, RORC
Fused Kidney: TFE3
Fused Teeth: MED12, AUTS2, BCOR, WDR35
Fused fourth and fifth metacarpals: HOXD13, FGF16, SMOC1
Fused labia minora: ATIC, CYP11B1, FGFR2, POR, ZFPM2
